GO term: tRNA N1-guanine methylation
Species: Schizosaccharomyces pombe
Database: Gene Ontology annotations
Description: The process whereby a guanine in tRNA is methylated at position N1 of the guanine.
Identifier: GO:0002939
Parent terms: is a tRNA methylation
Aspect: biological process
Evidence codes: IBA biological aspect of ancestor; IDA direct assay

Genes annotated directly (2):
- trm5 (tRNA (guanine) methyltransferase Trm5): involved in, IBA
- trm10 (tRNA m(1)G methyltransferase Trm10): involved in, IDA PMID:24081582; IBA
